# protein-arginine omega-N asymmetric methyltransferase activity

Organism: Danio rerio
Source: Gene Ontology annotations
Aspect: molecular function
Evidence codes: IBA biological aspect of ancestor; IEA electronic annotation; ISS sequence or structural similarity

Catalysis of the addition of a second methyl group to methylated peptidyl-arginine. Methylation is on the same terminal nitrogen (omega nitrogen) residue that was previously methylated, resulting in asymmetrical peptidyl-N(omega),N(omega)-dimethylated arginine residues.

Genes annotated directly (7):
- carm1 (coactivator associated arginine methyltransferase 1): enables, IEA; ISS
- carm1l (coactivator-associated arginine methyltransferase 1, like): enables, IEA
- mettl23 (methyltransferase 23, arginine): enables, IEA
- prmt1 (protein arginine methyltransferase 1): enables, IEA; IBA
- prmt2 (protein arginine methyltransferase 2): enables, IEA
- prmt6 (protein arginine methyltransferase 6): enables, IEA; ISS
- prmt8b (protein arginine methyltransferase 8b): enables, IEA; ISS; IBA

Identifier: GO:0035242
Synonyms: protein arginine omega-N asymmetric methylase activity; protein arginine omega-N asymmetric methyltransferase activity
Parent terms: is a protein-arginine N-methyltransferase activity
